normal cell population growth at low pH
Schizosaccharomyces pombe, PomBase single-locus phenotype annotations

A cell population growth phenotype in which vegetative cells grow normally (i.e. indistinguishably from wild type) at a pH lower than that of standard S. pombe growth medium (abut 5.8).

Identifier: FYPO:0001990
Synonyms: normal vegetative cell population growth at low pH
Parent terms: is a normal vegetative cell population growth

Genes whose perturbation gives this phenotype (4):
- mac1 (protein Mac1): mac1delta (deletion, cell growth assay) PMID:12206652
- pub1 (HECT-type ubiquitin-protein ligase E3 Pub1): pub1+ (wild_type, Overexpression, microscopy) PMID:9197411
- elp3 (elongator complex histone acetyltransferase subunit Elp3): elp3-1 (unknown, Not assayed or wild type, microscopy) PMID:9197411
- moc3 (DNA-binding transcription factor Moc3): moc3delta (deletion, cell growth assay) PMID:16273369
